chr3
Homo sapiens, Enrichr library Chromosome Location hg19

Set type: genes lying in a chromosome band
Resource: http://hgdownload.cse.ucsc.edu/downloads.html

Genes (1511):
A4GNT, AADAC, AADACL2, AADACL2-AS1, AADACP1, ABCC5, ABCC5-AS1, ABCF3, ABHD10, ABHD14A, ABHD14A-ACY1, ABHD14B, ABHD5, ABHD6, ABI3BP, ABTB1, ACAA1, ACAD11, ACAD9, ACAP2, ACKR2, ACKR4, ACOX2, ACP3, ACTL6A,
ACTR8, ACTRT3, ACVR2B, ACVR2B-AS1, ACY1, ADAMTS9, ADAMTS9-AS1, ADAMTS9-AS2, ADCY5, ADGRG7, ADIPOQ, ADIPOQ-AS1, ADPRH, AGTR1, AHSG, ALAS1, ALCAM, ALDH1L1, ALDH1L1-AS1, ALDH1L1-AS2, ALG1L1P, ALG1L2, ALG3, ALS2CL, AMIGO3,
AMOTL2, AMT, ANAPC13, ANKRD18DP, ANKRD28, ANKUB1, ANO10, AP2M1, APEH, APOD, APPL1, APRG1, ARB2BP, ARF4, ARF4-AS1, ARGFX, ARHGAP31, ARHGAP31-AS1, ARHGEF26, ARHGEF26-AS1, ARHGEF3, ARHGEF3-AS1, ARIH2, ARIH2OS, ARL13B,
ARL14, ARL6, ARL6IP5, ARL8B, ARMC8, ARPC4, ARPC4-TTLL3, ARPP21, ASB14, ASTE1, ATG3, ATG7, ATP11B, ATP13A3, ATP13A3-DT, ATP13A4, ATP13A4-AS1, ATP13A5, ATP13A5-AS1, ATP1B3, ATP2B2, ATP2B2-IT2, ATP2C1, ATP6V1A, ATR,
ATRIP, ATXN7, AZI2, B3GALNT1, B3GNT5, B4GALT4, B4GALT4-AS1, BAP1, BBX, BCHE, BCL6, BDH1, BFSP2, BFSP2-AS1, BHLHE40, BHLHE40-AS1, BOC, BPESC1, BRK1, BRPF1, BSN, BSN-DT, BTD, BTLA, C3orf18,
C3orf22, C3orf36, C3orf38, C3orf49, C3orf52, C3orf62, C3orf70, C3orf80, C3orf85, C3orf86P, CACNA1D, CACNA2D2, CACNA2D3, CACNA2D3-AS1, CADM2, CADM2-AS2, CADPS, CAMK1, CAMK2N2, CAMKV, CAMP, CAND2, CAPN7, CASR, CAV3,
CBLB, CCDC12, CCDC13, CCDC13-AS1, CCDC13-AS2, CCDC14, CCDC174, CCDC191, CCDC39, CCDC50, CCDC51, CCDC54, CCDC66, CCDC71, CCDC80, CCK, CCNL1, CCR1, CCR2, CCR3, CCR4, CCR5, CCR8, CCR9, CCRL2,
CD200, CD200R1, CD200R1L, CD47, CD80, CD86, CD96, CDC25A, CDC50CP, CDCP1, CDHR4, CDV3, CELSR3, CEP15, CEP19, CEP63, CEP70, CEP97, CFAP100, CFAP100-DT, CFAP20DC, CFAP20DC-AS1, CFAP44, CFAP44-AS1, CFAP91,
CFAP92, CGGBP1, CHCHD4, CHCHD6, CHDH, CHL1, CHL1-AS1, CHL1-AS2, CHMP2B, CHRD, CHST13, CHST2, CIDEC, CIDECP1, CIMIP7, CIP2A, CISH, CLASP2, CLCN2, CLDN1, CLDN11, CLDN16, CLDN18, CLDND1, CLEC3B,
CLRN1, CLRN1-AS1, CLSTN2, CLSTN2-AS1, CMC1, CMSS1, CMTM6, CMTM7, CMTM8, CNBP, CNOT10, CNTN3, CNTN4, CNTN4-AS1, CNTN4-AS2, CNTN6, COL6A4P1, COL6A4P2, COL6A5, COL6A6, COL7A1, COL8A1, COLQ, COMMD2, COPB2,
COPG1, COX17, CP, CPA3, CPB1, CPN2, CPNE4, CPNE9, CPOX, CRBN, CRELD1, CRIPTO, CRTAP, CRYBG3, CRYGS, CSPG5, CSRNP1, CSTA, CTDSPL, CTNNB1, CX3CR1, CXCR6, CYB561D2, CYP8B1, DAG1,
DALRD3, DAZL, DBR1, DCAF1, DCBLD2, DCLK3, DCP1A, DCUN1D1, DENND6A, DGKG, DHFR2, DHX30, DHX36, DIPK2A, DLEC1, DLG1, DLG1-AS1, DNAH1, DNAH12, DNAJB11, DNAJB8, DNAJB8-AS1, DNAJC13, DNAJC19, DNASE1L3,
DOCK3, DPH3, DPPA2, DPPA2P3, DPPA4, DRC9, DRD3, DTX3L, DUBR, DUSP7, DVL3, DYNC1LI1, DYNLT2B, DZIP1L, DZIP3, EAF1, EAF2, EBLN2, ECE2, ECT2, EDEM1, EEFSEC, EFCAB12, EFCC1, EFHB,
EGFEM1P, EGOT, EHHADH, EHHADH-AS1, EIF1B, EIF1B-AS1, EIF2A, EIF2B5, EIF4A2, EIF4E3, EIF4G1, EIF5A2, ELP6, EMC3, EMC3-AS1, ENTPD3, ENTPD3-AS1, EOGT, EOMES, EPHA3, EPHA6, EPHB1, EPHB3, EPM2AIP1, ERC2,
ERC2-IT1, ERICH6, ERICH6-AS1, ESRG, ESYT3, ETV5, EXOG, EXOSC7, FAIM, FAM107A, FAM131A, FAM157A, FAM157B, FAM162A, FAM194C, FAM3D, FAM3D-AS1, FAM43A, FAM86DP, FAM86HP, FAM86JP, FANCD2, FANCD2OS, FBLN2, FBXL2,
FBXO40, FBXO45, FBXW12, FCF1P2, FETUB, FEZF2, FGD5, FGD5-AS1, FGD5P1, FGF12, FGF12-AS1, FGF12-AS3, FHIT, FILIP1L, FLJ42393, FLNB, FLNB-AS1, FNDC3B, FOXL2, FOXL2NB, FOXP1, FOXP1-AS1, FRG2C, FRG2EP, FRMD4B,
FSTL1, FXR1, FYCO1, FYTTD1, GABRR3, GADL1, GALNT15, GAP43, GASK1A, GATA2, GATA2-AS1, GBE1, GCSAM, GFM1, GHRL, GHRLOS, GHSR, GK5, GLB1, GLT8D1, GLYCTK, GLYCTK-AS1, GMNC, GMPPB, GMPS,
GNAI2, GNAT1, GNB4, GNL3, GOLGA4, GOLGB1, GOLIM4, GORASP1, GP5, GP9, GPD1L, GPR149, GPR15, GPR156, GPR160, GPR171, GPR27, GPR62, GPR87, GPX1, GRAMD1C, GRIP2, GRK7, GRM2, GRM7,
GRM7-AS1, GRM7-AS2, GRM7-AS3, GSK3B, GTF2E1, GTPBP8, GUCA1C, GXYLT2, GYG1, H1-10, H1-10-AS1, H1-8, HACD2, HACL1, HCLS1, HDAC11, HDAC11-AS1, HEG1, HEMK1, HES1, HESX1, HGD, HHATL, HHLA2, HIGD1A,
HLTF, HLTF-AS1, HMCES, HP09053, HPS3, HRG, HRH1, HSPBAP1, HTR1F, HTR3C, HTR3D, HTR3E, HTR3E-AS1, HYAL1, HYAL2, HYAL3, IFRD2, IFT122, IFT57, IFT80, IGF2BP2, IGF2BP2-AS1, IGSF10, IGSF11, IGSF11-AS1,
IHO1, IL12A, IL12A-AS1, IL17RB, IL17RC, IL17RD, IL17RE, IL1RAP, IL20RB, IL5RA, ILDR1, IMPDH2, IMPG2, INKA1, IP6K1, IP6K2, IQCB1, IQCF1, IQCF2, IQCF3, IQCF4P, IQCF5, IQCF5-AS1, IQCF6, IQCJ,
IQCJ-SCHIP1, IQCJ-SCHIP1-AS1, IQSEC1, IRAK2, ISY1, ISY1-RAB43, ITGA9, ITGA9-AS1, ITGB5, ITIH1, ITIH3, ITIH4, ITIH4-AS1, ITPR1, ITPR1-DT, JAGN1, KALRN, KAT2B, KBTBD12, KBTBD8, KCNAB1, KCNAB1-AS1, KCNAB1-AS2, KCNH8, KCNMB2,
KCNMB2-AS1, KCNMB3, KCTD6, KIAA1143, KIF15, KIF9, KIF9-AS1, KLF15, KLHDC8B, KLHL18, KLHL24, KLHL40, KLHL6, KLHL6-AS1, KNG1, KPNA1, KPNA4, KRABD1, KRABD1-AS1, KY, LAMB2, LAMB2P1, LAMP3, LARS2, LARS2-AS1,
LEKR1, LHFPL4, LIMD1, LIMD1-AS1, LINC00312, LINC00488, LINC00501, LINC00506, LINC00578, LINC00606, LINC00620, LINC00635, LINC00636, LINC00690, LINC00691, LINC00692, LINC00693, LINC00696, LINC00698, LINC00852, LINC00870, LINC00877, LINC00879, LINC00880, LINC00881,
LINC00882, LINC00885, LINC00886, LINC00887, LINC00901, LINC00960, LINC00971, LINC00994, LINC01014, LINC01063, LINC01100, LINC01192, LINC01205, LINC01206, LINC01208, LINC01209, LINC01210, LINC01213, LINC01214, LINC01215, LINC01266, LINC01267, LINC01322, LINC01324, LINC01327,
LINC01391, LINC01471, LINC01487, LINC01565, LINC01840, LINC01968, LINC01981, LINC01983, LINC01986, LINC01988, LINC01990, LINC01991, LINC01994, LINC01995, LINC02000, LINC02010, LINC02011, LINC02012, LINC02015, LINC02016, LINC02022, LINC02026, LINC02027, LINC02028, LINC02029,
LINC02032, LINC02035, LINC02036, LINC02037, LINC02042, LINC02043, LINC02044, LINC02049, LINC02052, LINC02053, LINC02054, LINC02067, LINC02069, LINC02070, LINC02082, LINC02585, LINC02877, LIPH, LMCD1, LMCD1-AS1, LMLN, LMLN-AS1, LMOD3, LNCSRLR, LNP1,
LOC100128164, LOC100131635, LOC100132146, LOC100289361, LOC100507291, LOC100507389, LOC100507537, LOC100996447, LOC101926968, LOC101927056, LOC101927296, LOC101927374, LOC101927394, LOC101927829, LOC101927854, LOC101928105, LOC101928135, LOC101928166, LOC101928323, LOC101928583, LOC101928739, LOC101928882, LOC101929054, LOC101929106, LOC101929130,
LOC101929159, LOC101929411, LOC101929579, LOC102723582, LOC102724297, LOC102724604, LOC105374060, LOC105374194, LOC105374205, LOC105374297, LOC105374313, LOC105376975, LOC105376997, LOC105377102, LOC105377143, LOC105377146, LOC105377162, LOC220729, LOC339862, LOC339874, LOC401052, LOC440982, LOC646730, LOC646903, LOC653712,
LOC90246, LPP, LPP-AS1, LPP-AS2, LRCH3, LRIG1, LRRC15, LRRC2, LRRC2-AS1, LRRC31, LRRC34, LRRC3B, LRRC58, LRRC77P, LRRFIP2, LRRIQ4, LRRN1, LRTM1, LSAMP, LSAMP-AS1, LSG1, LSM3, LSMEM2, LTF, LXN,
LYZL4, LZTFL1, MAGEF1, MAGI1, MAGI1-AS1, MAGI1-IT1, MANF, MAP3K13, MAP4, MAP6D1, MAPKAPK3, MASP1, MB21D2, MBD4, MBNL1, MBNL1-AS1, MCCC1, MCF2L2, MCM2, MECOM, MED12L, MELTF, MELTF-AS1, METTL6, MFN1,
MFSD1, MGC2889, MGLL, MIR1224, MIR1226, MIR1248, MIR1263, MIR128-2, MIR1284, MIR1324, MIR135A1, MIR138-1, MIR15B, MIR16-2, MIR191, MIR198, MIR2115, MIR26A1, MIR28, MIR3134, MIR3135A, MIR3136, MIR3137, MIR3714, MIR378B,
MIR3919, MIR3921, MIR3923, MIR3938, MIR425, MIR4270, MIR4271, MIR4272, MIR4273, MIR4442, MIR4443, MIR4444-1, MIR4444-2, MIR4445, MIR4446, MIR4447, MIR466, MIR4787, MIR4788, MIR4789, MIR4790, MIR4791, MIR4792, MIR4793, MIR4795,
MIR4796, MIR4797, MIR5002, MIR5092, MIR5186, MIR5193, MIR544B, MIR548A3, MIR548AB, MIR548AC, MIR548AQ, MIR548AY, MIR548BB, MIR548G, MIR548H2, MIR548I1, MIR551B, MIR5588, MIR563, MIR564, MIR566, MIR567, MIR568, MIR5682, MIR5688,
MIR569, MIR570, MIR5704, MIR570HG, MIR5787, MIR6083, MIR6730, MIR6822, MIR6823, MIR6824, MIR6825, MIR6826, MIR6827, MIR6828, MIR6829, MIR6872, MIR6890, MIR711, MIR7110, MIR7976, MIR7977, MIR8060, MIR8064, MIR8076, MIR885,
MIR922, MIR944, MIRLET7G, MISO1, MITF, MIX23, MKRN2, MKRN2OS, MLF1, MLH1, MME, MOBP, MON1A, MORC1, MORC1-AS1, MRAS, MRPL3, MRPL47, MRPS22, MRPS25, MSL2, MST1, MST1R, MTHFD2P1, MTMR14,
MUC13, MUC20, MUC4, MUSTN1, MYD88, MYH15, MYL3, MYLK, MYLK-AS1, MYLK-AS2, MYNN, MYRIP, NAA50, NAA80, NAALADL2, NAALADL2-AS1, NAALADL2-AS2, NAALADL2-AS3, NBEAL2, NCBP2, NCBP2AS2, NCEH1, NCK1, NCK1-DT, NCKIPSD,
NDUFAF3, NDUFB4, NDUFB5, NECTIN3, NECTIN3-AS1, NEK10, NEK11, NEK4, NFKBIZ, NGLY1, NICN1, NISCH, NIT2, NKIRAS1, NKTR, NLGN1, NLGN1-AS1, NMD3, NME6, NME9, NMNAT3, NMRAL2P, NPHP3, NPHP3-ACAD11, NPHP3-AS1,
NPRL2, NR1D2, NR1I2, NR2C2, NRADDP, NRROS, NSUN3, NT5DC2, NUDT16, NUDT16L2P, NUP210, NUP210P1, NXPE3, OGG1, OPA1, OPA1-AS1, OR5AC2, OR5H1, OR5H14, OR5H15, OR5H2, OR5H6, OR5K1, OR5K2, OR5K3,
OR5K4, OSBPL10, OSBPL10-AS1, OSBPL11, OSTN, OSTN-AS1, OTOL1, OXNAD1, OXSM, OXSR1, OXTR, P2RY1, P2RY12, P2RY13, P2RY14, P3H2, P3H2-AS1, P4HTM, PA2G4P4, PAK2, PAQR9, PAQR9-AS1, PARL, PARP14, PARP15,
PARP3, PARP9, PBRM1, PCBP4, PCCB, PCNP, PCOLCE2, PCYT1A, PDCD10, PDCD6IP, PDCL3P4, PDE12, PDHB, PDIA5, PDZRN3, PDZRN3-AS1, PEX5L, PEX5L-AS2, PFKFB4, PFN2, PHC3, PHF7, PHLDB2, PIGX, PIGZ,
PIK3CA, PIK3CB, PIK3R4, PISRT1, PLA1A, PLAAT1, PLCD1, PLCH1, PLCL2, PLCXD2, PLCXD2-AS1, PLD1, PLOD2, PLS1, PLSCR1, PLSCR2, PLSCR4, PLSCR5, PLXNA1, PLXNB1, PLXND1, POC1A, PODXL2, POGLUT1, POLQ,
POLR2H, POMGNT2, POPDC2, POU1F1, PP2D1, PPARG, PPM1L, PPM1M, PPP1R2, PPP2R3A, PPP4R2, PRICKLE2, PRICKLE2-AS1, PRICKLE2-AS2, PRICKLE2-AS3, PRKAR2A, PRKAR2A-AS1, PRKCD, PRKCI, PROK2, PROS1, PRR23A, PRR23B, PRR23C, PRR23E,
PRRT3, PRRT3-AS1, PRSS42P, PRSS45P, PRSS46P, PRSS50, PSMD2, PSMD6, PSMD6-AS2, PTH1R, PTPN23, PTPRG, PTPRG-AS1, PTX3, PXK, PXYLP1, PYDC2, PYDC2-AS1, QARS, QRICH1, QTRT2, RAB43, RAB5A, RAB6B, RAB7A,
RABL3, RAD18, RAD54L2, RAF1, RAP2B, RARB, RARRES1, RASA2, RASSF1, RASSF1-AS1, RBM15B, RBM5, RBM5-AS1, RBM6, RBMS3, RBMS3-AS1, RBMS3-AS3, RBP1, RBP2, RBSN, RDUR, RETNLB, RFC4, RFT1, RFTN1,
RHO, RHOA, RIOX2, RMP64, RNF123, RNF13, RNF168, RNF7, RNU6-2, ROBO1, ROBO2, ROPN1, ROPN1B, RPL14, RPL15, RPL22L1, RPL24, RPL29, RPL32, RPL32P3, RPL35A, RPL39L, RPN1, RPP14, RPSA,
RPUSD3, RRP9, RSRC1, RTP1, RTP2, RTP3, RTP4, RUBCN, RUVBL1, RUVBL1-AS1, RYBP, RYK, SACM1L, SAMD7, SAMMSON, SATB1, SATB1-AS1, SCAP, SCARNA7, SCHIP1, SCN10A, SCN11A, SCN5A, SDHAP1, SDHAP2,
SEC13, SEC22A, SEC22C, SEC61A1, SEC62, SELENOK, SELENOT, SEMA3B, SEMA3B-AS1, SEMA3F, SEMA3F-AS1, SEMA3G, SEMA5B, SENP2, SENP5, SENP7, SERP1, SERPINI1, SERPINI2, SETD2, SETD5, SETMAR, SFMBT1, SGO1, SGO1-AS1,
SH3BP5, SH3BP5-AS1, SHISA5, SHOX2, SHQ1, SI, SIAH2, SIDT1, SKIL, SLC12A8, SLC15A2, SLC22A13, SLC22A14, SLC25A20, SLC25A26, SLC25A36, SLC25A38, SLC26A6, SLC2A2, SLC33A1, SLC35A5, SLC35G2, SLC38A3, SLC41A3, SLC49A4,
SLC4A7, SLC51A, SLC66A1LP, SLC6A1, SLC6A1-AS1, SLC6A11, SLC6A20, SLC6A6, SLC7A14, SLC9A9, SLC9A9-AS1, SLC9C1, SLCO2A1, SLITRK3, SLMAP, SMARCC1, SMC4, SMCO1, SNAR-I, SNHG33, SNORA4, SNORA58, SNORA6, SNORA62, SNORA63,
SNORA63B, SNORA63D, SNORA63E, SNORA7A, SNORA7B, SNORA81, SNORA93, SNORA94, SNORA95, SNORD136, SNORD13J, SNORD146, SNORD155, SNORD19, SNORD19B, SNORD19C, SNORD2, SNORD38C, SNORD66, SNORD69, SNRK, SNRK-AS1, SNTN, SNX4, SOX14,
SOX2, SOX2-OT, SPATA12, SPATA16, SPCS1, SPICE1, SPINK8, SPSB4, SPTSSB, SRGAP3, SRGAP3-AS2, SRGAP3-AS3, SRPRB, SS18L2, SSR3, SST, SSUH2, ST3GAL6, ST3GAL6-AS1, ST6GAL1, STAB1, STAC, STAG1, STIMATE, STIMATE-MUSTN1,
STT3B, STX19, STXBP5L, SUCLG2, SUCLG2-DT, SUCNR1, SUMF1, SUSD5, SYN2, SYNPR, SYNPR-AS1, TADA3, TAFA1, TAFA4, TAGLN3, TAMM41, TASOR, TATDN2, TBC1D23, TBC1D5, TBCCD1, TBL1XR1, TCAIM, TCTA, TERC,
TEX264, TEX55, TF, TFDP2, TFG, TFRC, TGFBR2, TGM4, THOC7, THOC7-AS1, THPO, THRB, THRB-AS1, THUMPD3, THUMPD3-AS1, TIGIT, TIMMDC1, TIMP4, TIPARP, TIPARP-AS1, TKT, TLR9, TM4SF1, TM4SF1-AS1, TM4SF18,
TM4SF19, TM4SF19-AS1, TM4SF19-DYNLT2B, TM4SF4, TMA7, TMCC1, TMCC1-DT, TMEM108, TMEM108-AS1, TMEM115, TMEM14EP, TMEM158, TMEM207, TMEM212, TMEM212-AS1, TMEM39A, TMEM40, TMEM41A, TMEM42, TMEM43, TMEM44, TMEM44-AS1, TMEM45A, TMEM89, TMF1,
TMIE, TMPPE, TMPRSS7, TNFSF10, TNIK, TNK2, TNK2-AS1, TNNC1, TOMM70, TOP2B, TOPAZ1, TOPBP1, TP63, TPRA1, TPRG1, TPRG1-AS1, TPRG1-AS2, TPRXL, TRA2B, TRAIP, TRAK1, TRANK1, TRAT1, TREX1, TRH,
TRIM42, TRIM59, TRIM71, TRMT10C, TRNT1, TRPC1, TSC22D2, TSEN2, TTC14, TTC21A, TTLL3, TUSC2, TUSC7, TWF2, TXNRD3, U2SURP, UBA3, UBA5, UBA7, UBE2E1, UBE2E1-AS1, UBE2E2, UBE2E2-DT, UBP1, UBXN7,
UBXN7-AS1, UCN2, ULK4, UMPS, UPK1B, UQCC5, UQCRC1, UROC1, USF3, USP13, USP19, USP4, UTS2B, VENTXP7, VEPH1, VGLL3, VGLL4, VHL, VILL, VIPR1, VIPR1-AS1, VPS8, VWA5B2, WDR48, WDR49,
WDR53, WDR5B, WDR6, WDR82, WNT5A, WNT7A, WWTR1, WWTR1-AS1, XCR1, XIRP1, XPC, XRN1, XXYLT1, XXYLT1-AS1, XXYLT1-AS2, XYLB, YEATS2, ZBBX, ZBED2, ZBTB11, ZBTB11-AS1, ZBTB20, ZBTB20-AS1, ZBTB20-AS3, ZBTB20-AS4,
ZBTB20-AS5, ZBTB38, ZBTB47, ZCWPW2, ZDHHC19, ZDHHC23, ZDHHC3, ZIC1, ZIC4, ZKSCAN7, ZMAT3, ZMYND10, ZNF148, ZNF197, ZNF197-AS1, ZNF35, ZNF385D, ZNF385D-AS1, ZNF385D-AS2, ZNF445, ZNF501, ZNF502, ZNF589, ZNF619, ZNF620,
ZNF621, ZNF639, ZNF654, ZNF660, ZNF662, ZNF717, ZNF80, ZNF852, ZNF860, ZPLD1, ZXDC
